microRNA set: lipid phosphorylation (GO:0046834)
Species: Homo sapiens
Database: miEAA, GO Annotations indirect mature

microRNAs (135):
- hsa-miR-575
- hsa-miR-208b-3p
- hsa-miR-1304-3p
- hsa-miR-1305
- hsa-miR-4695-3p
- hsa-miR-4509
- hsa-miR-218-5p
- hsa-miR-3161
- hsa-miR-6805-3p
- hsa-miR-505-3p
- hsa-miR-5688
- hsa-miR-1207-3p
- hsa-miR-3135b
- hsa-miR-297
- hsa-miR-548j-3p
- hsa-miR-124-3p
- hsa-miR-30a-3p
- hsa-miR-568
- hsa-miR-889-3p
- hsa-miR-3652
- hsa-miR-106b-5p
- hsa-miR-4452
- hsa-miR-4430
- hsa-miR-4282
- hsa-miR-6858-3p
- hsa-miR-6754-3p
- hsa-miR-6515-3p
- hsa-miR-365a-5p
- hsa-miR-744-3p
- hsa-miR-4709-5p
- hsa-miR-567
- hsa-miR-30d-3p
- hsa-miR-5680
- hsa-miR-4789-3p
- hsa-miR-3924
- hsa-miR-548aq-3p
- hsa-miR-6890-3p
- hsa-miR-4744
- hsa-miR-4798-3p
- hsa-miR-656-3p
- hsa-miR-6833-3p
- hsa-miR-1306-5p
- hsa-miR-548a-3p
- hsa-miR-4786-3p
- hsa-miR-3199
- hsa-miR-1277-5p
- hsa-miR-5691
- hsa-miR-4707-3p
- hsa-miR-484
- hsa-miR-367-5p
- hsa-miR-4457
- hsa-miR-877-5p
- hsa-miR-223-5p
- hsa-miR-4740-3p
- hsa-miR-7154-5p
- hsa-miR-6501-5p
- hsa-miR-7-2-3p
- hsa-miR-552-3p
- hsa-miR-365b-5p
- hsa-miR-30e-3p
- hsa-miR-6809-3p
- hsa-miR-143-5p
- hsa-miR-6794-3p
- hsa-miR-8052
- hsa-miR-6837-3p
- hsa-miR-4423-5p
- hsa-miR-6873-5p
- hsa-miR-410-3p
- hsa-miR-95-5p
- hsa-miR-4789-5p
- hsa-miR-3121-3p
- hsa-miR-513b-5p
- hsa-miR-922
- hsa-miR-122-5p
- hsa-miR-764
- hsa-miR-548ah-3p
- hsa-miR-3194-3p
- hsa-miR-433-3p
- hsa-miR-412-3p
- hsa-miR-6807-5p
- hsa-miR-548az-3p
- hsa-miR-556-5p
- hsa-miR-1-3p
- hsa-miR-577
- hsa-miR-7-1-3p
- hsa-miR-19b-3p
- hsa-miR-4676-5p
- hsa-miR-4753-3p
- hsa-miR-4778-3p
- hsa-miR-466
- hsa-miR-4639-3p
- hsa-miR-5582-3p
- hsa-miR-4768-5p
- hsa-miR-7159-5p
- hsa-miR-572
- hsa-miR-545-5p
- hsa-miR-548x-3p
- hsa-miR-3163
- hsa-miR-5011-5p
- hsa-miR-190a-3p
- hsa-miR-6804-5p
- hsa-miR-548ae-3p
- hsa-miR-548am-3p
- hsa-miR-4643
- hsa-miR-26b-5p
- hsa-miR-548aj-3p
- hsa-miR-331-3p
- hsa-miR-455-3p
- hsa-miR-208a-3p
- hsa-miR-1295b-3p
- hsa-miR-548ar-3p
- hsa-miR-4530
- hsa-miR-125b-2-3p
- hsa-miR-34a-5p
- hsa-miR-4258
- hsa-miR-548e-3p
- hsa-miR-1267
- hsa-miR-3614-3p
- hsa-miR-615-3p
- hsa-miR-548f-3p
- hsa-miR-127-5p
- hsa-miR-421
- hsa-miR-6083
- hsa-miR-495-3p
- hsa-miR-183-3p
- hsa-miR-8485
- hsa-miR-766-5p
- hsa-miR-4635
- hsa-miR-499a-5p
- hsa-miR-375-3p
- hsa-miR-504-3p
- hsa-miR-3935
- hsa-miR-19a-3p
- hsa-miR-7843-3p
- hsa-miR-551b-5p
